Gene set: gad
Species: Homo sapiens
Database: Harmonizome dataset GeneRIF Biological Term Annotations
Set type: biological term
Association: gene-biological term associations from literature-supported statements describing functions of genes
Measurement: association by literature curation

Genes (10):
- IL6 (interleukin 6)
- GAD1 (glutamate decarboxylase 1)
- GAD2 (glutamate decarboxylase 2)
- CALCA (calcitonin related polypeptide alpha)
- GABRA1 (gamma-aminobutyric acid type A receptor subunit alpha1)
- PTPN22 (protein tyrosine phosphatase non-receptor type 22)
- TNF (tumor necrosis factor)
- CTLA4 (cytotoxic T-lymphocyte associated protein 4)
- HTR1A (5-hydroxytryptamine receptor 1A)
- ADIPOQ (adiponectin, C1Q and collagen domain containing)
